Organism: Xenopus tropicalis
Source: Gene Ontology annotations
Aspect: molecular function
Evidence codes: ISS sequence or structural similarity

Genes annotated directly (1):
- lrrc8e (leucine rich repeat containing 8 VRAC subunit E): contributes to, ISS

Further genes annotated to more specific terms (3):
- ttyh1 (tweety family member 1)
- ttyh2 (tweety family member 2)
- ttyh3 (tweety family member 3)

GO term: volume-sensitive anion channel activity
Enables the transmembrane transfer of a monoatomic anion by a volume-sensitive channel. A volume-sensitive channel is a channel that responds to changes in the volume of a cell.
Identifier: GO:0005225
Parent terms: is a monoatomic anion channel activity
Child terms with annotated genes: volume-sensitive chloride channel activity (3)
